shank2
Homo sapiens, Harmonizome dataset GeneRIF Biological Term Annotations

SH3 and multiple ankyrin repeat domains 2. This gene encodes a protein that is a member of the Shank family of synaptic proteins that may function as molecular scaffolds in the postsynaptic density of excitatory synapses. Shank proteins contain multiple domains for protein-protein interaction, including ankyrin repeats, and an SH3 domain. This particular family member contains a PDZ domain, a consensus sequence for cortactin SH3 domain-binding peptides and a sterile alpha motif. The alternative splicing demonstrated in Shank genes has been suggested as a mechanism for regulating the molecular structure of Shank and the spectrum of Shank-interacting proteins in the postsynaptic densities of the adult and developing brain. Alterations in the encoded protein may be associated with susceptibility to autism spectrum disorder. Alternative splicing results in multiple transcript variants. [provided by RefSeq, Feb 2014] (NCBI Entrez Gene Database, 22941)

Set type: biological term
Association: gene-biological term associations from literature-supported statements describing functions of genes
Measurement: association by literature curation

Genes (4):
- NLGN3 (neuroligin 3)
- NLGN4X (neuroligin 4 X-linked)
- SHANK2 (SH3 and multiple ankyrin repeat domains 2)
- SHANK3 (SH3 and multiple ankyrin repeat domains 3)
